Disease: Shukla-Vernon syndrome
Species: Xenopus laevis
Database: Alliance of Genome Resources disease annotations
Description: A syndrome characterized by global developmental delay, variably impaired intellectual development, variable dysmorphic features, and behavioral abnormalities, including autism spectrum disorder and ADHD that has material basis in hemizygous mutation in the BCORL1 gene on chromosome Xq26.1.
Identifier: DOID:0111841
Synonyms: BCORL1-RELATED CONDITION; SHUVER
Parent terms: is a X-linked recessive disease; is a syndrome; is a Neurodevelopmental Disorders
Evidence codes: IEA electronic annotation

Associated genes (2):
- bcorl1.L (BCL6 corepressor like 1 L homeolog): implicated via orthology, IEA based on BCORL1 (Hsa)
- bcorl1.S (BCL6 corepressor like 1 S homeolog): implicated via orthology, IEA based on BCORL1 (Hsa)
